Tendon thickening
Homo sapiens, DisGeNET, all sources

UMLS: C3854629
Class: Disease or Syndrome

Score below 0.1, mostly text-mined (6):
C4BPA, PRNP, PRDX2, ABCB6, NT5C2, CARD14
